# heme oxygenase (decyclizing) activity

Organism: Macaca mulatta
Source: Gene Ontology annotations
Aspect: molecular function
Evidence codes: IBA biological aspect of ancestor; IEA electronic annotation

Catalysis of the reaction: heme b + 3 O2 + 3 reduced [NADPH-hemoprotein reductase] = biliverdin + CO + Fe2+ + H+ + 3 H2O + 3 oxidized [NADPH-hemoprotein reductase].

Genes annotated directly (2):
- HMOX2 (heme oxygenase 2): enables, IEA; IBA
- HMOX1 (heme oxygenase 1): enables, IBA; IEA

Identifier: GO:0004392
Synonyms: haem oxygenase (decyclizing) activity
Parent terms: is a oxidoreductase activity, acting on paired donors, with incorporation or reduction of molecular oxygen, reduced flavin or flavoprotein as one donor, and incorporation of one atom of oxygen
